# mRNA cleavage stimulating factor complex

Organism: Schizosaccharomyces pombe
Source: Gene Ontology annotations
Aspect: cellular component
Evidence codes: IBA biological aspect of ancestor; ISO sequence orthology; ISS sequence or structural similarity

A protein complex required for mRNA cleavage but not for poly(A) addition.

Genes annotated directly (1):
- rna14 (cleavage and polyadenylation specificity factor complex subunit Rna14): part of, ISS; IBA

Genes annotated directly: part of, ISO (5):
msi2, rna15, SPOM_SPAC22H10.05C, pcf11, ctf1

Identifier: GO:0005848
Parent terms: is a mRNA cleavage factor complex
